Organism: Gallus gallus
Source: Gene Ontology annotations
Aspect: molecular function
Evidence codes: IEA electronic annotation; ISS sequence or structural similarity

Genes annotated directly (2):
- OARD1 (O-acyl-ADP-ribose deacylase 1): enables, IEA
- ADPRHL2 (ADP-ribosylhydrolase like 2): enables, IEA; ISS

GO term: O-acetyl-ADP-ribose deacetylase activity
Catalysis of the reaction O-acetyl-ADP-ribose + H2O = ADP-ribose + acetate. Removes the acetyl group from either the 2'' or 3'' position of O-acetyl-ADP-ribose.
Identifier: GO:0061463
Parent terms: is a deacetylase activity; is a carboxylic ester hydrolase activity
